Organism: Schizosaccharomyces pombe
Source: PomBase single-locus phenotype annotations

Genes whose perturbation gives this phenotype (9):
- hmg1 (3-hydroxy-3-methylglutaryl-CoA reductase Hmg1): hmg1-1 (partial_amino_acid_deletion, Not assayed or wild type, Substance quantification) PMID:23145048
- rpl2001 (60S ribosomal protein eL20): rpl2001delta (deletion, cell growth assay) PMID:22252817
- erg5 (C-22 sterol desaturase Erg5): erg5delta (deletion, Substance quantification) PMID:23145048
- apm1 (AP-1 complex subunit mu): apm1delta (deletion, cell growth assay) PMID:22252817
- erg6 (sterol 24-C-methyltransferase Erg6): erg6delta (deletion, Substance quantification) PMID:23145048
- pfl3 (DIPSY family glycoprotein): pfl3delta (deletion, cell growth assay) PMID:22252817
- gpa2 (heterotrimeric G protein alpha-2 subunit Gpa2): gpa2delta (deletion, cell growth assay) PMID:22252817
- oca3 (TPR repeat-containing protein Oca3): oca3delta (deletion, microscopy) PMID:40124504
- dap1 (cytochrome P450 regulator Dap1): dap1delta (deletion, Enzyme assay data) PMID:17276356; dap1-Y138F (amino_acid_mutation, Not assayed or wild type, Enzyme assay data) PMID:17276356

Further genes annotated to more specific terms (1):
- erg4 (C-24(28) sterol reductase Erg4)

Phenotype: decreased cellular ergosterol level
A cell phenotype observed in the vegetative growth phase of the life cycle in which the amount of ergosterol measured in a cell is lower than normal.
Identifier: FYPO:0002321
Synonyms: decreased cellular ergosterol level during vegetative growth; reduced cellular ergosterol level
Parent terms: is a decreased cellular sterol level
Child terms with annotated genes: ergosterol absent from cell (3)
